# Smith-Lemli-Opitz syndrome type 1

Organism: Homo sapiens
Source: Enrichr library Rare Diseases AutoRIF ARCHS4 Predictions
Set type: genes associated with a disease
Resource: https://amp.pharm.mssm.edu/geneshot/

Genes (200):
RDX, MAGED2, LAMB1, ACO1, SAMD4A, DOCK1, SPARC, SCARB2, HIF1A, CTTNBP2NL, SLC39A7, LDLR, SCD, FSTL1, CDC42BPB, CDH2, ATRN, MAPK6, CKAP4, ACAT2, CNN3, MYH10, APOC1, NEO1, TMTC3,
LIFR, RAPH1, MAGED1, SLIT2, CALU, COL5A1, PSMB5, FDFT1, AMOTL1, ACSS3, ALB, PLOD2, PROS1, SH3BP4, TSKU, LAMC1, MRC2, HDLBP, SERPINH1, FKBP10, ACLY, LSS, GSDME, AFF4, ALDH3A2,
SDC2, FADS1, NECTIN2, TMED7, IDH1, P3H2, GNG12, TWF1, DST, ZCCHC14, DAG1, AFDN, PTPRK, RCN1, TJP1, NAV2, CTNND1, CYP51A1, TSPAN6, GATA6, DHCR7, PVR, PANK3, PAH, MID1,
KIRREL1, LRP6, WWC2, FADS2, PTPRG, KDELR2, MPZL1, CD276, CHPF, CLIC4, IL6ST, HSD17B4, PXDC1, PDIA4, PTK7, HACD3, EVC, FDPS, ARSL, CPB2, NCKAP1, SQLE, MORF4L2, SLC39A14, ADGRL2,
NXN, RAI14, RRBP1, CANX, SLC35F5, RHOBTB3, LRIG3, AJUBA, COL4A5, LRRC8A, LAPTM4A, DENND2B, VAT1, CTNNB1, MSMO1, SH2D4A, MGST1, PLS3, CD63, ADAM9, EXT1, P4HA1, SERPIND1, PTGFRN, AK4,
FERMT2, YAP1, CTNNA1, HMGCS1, ITGAV, ADH5, SEC23A, FKBP9, TMEM97, LAMB2, BZW1, POR, HMGB3, CHST3, SEPTIN11, OSMR, VTN, ENAH, ITGB5, EXT2, SPSB1, IRS1, TMEM98, COL5A2, PSAT1,
TEAD1, PXDN, LGR4, ZDHHC9, SMARCA1, ATP13A3, NRP1, PLOD1, PDIA6, HABP2, SNX7, FRAS1, GPX8, APOH, FNDC3B, PIK3C2A, HS2ST1, SDC4, NINL, SH3PXD2B, CYFIP1, PGM3, DLG5, PTPN21, MPDZ,
EPHX1, SEPTIN10, TMEM47, GLDC, SLC31A1, GPC6, YES1, MYO1B, ANXA5, TOMM70, PTPN13, UBFD1, SEPTIN2, FAM114A1, PARVA, SLC38A2, COL11A1, HMGCR, SCARB1, ITGB1, CDH11, ACSL3, ABCC6P1, TENM3, SOWAHC
